Organism: Rattus norvegicus
Source: Rat Genome Database disease ontology annotations
Further genes annotated only to more specific terms: 303
Evidence codes: IEP expression pattern; IMP mutant phenotype; ISO sequence orthology; ISS sequence or structural similarity

Genes annotated directly (17):
- Aif1 (allograft inflammatory factor 1): IEP PMID:18931666
- Gars1 (glycyl-tRNA synthetase 1): ISO from ClinVar
- Gstt1 (glutathione S-transferase theta 1): susceptibility, ISO PMID:10215103
- Htra2 (HtrA serine peptidase 2): ISO PMID:22976834 | treatment, ISO PMID:22976834
- Mpz (myelin protein zero): ISO from ClinVar PMID:25741868
- Mt3 (metallothionein 3): IMP PMID:16382788
- Nek1 (NIMA-related kinase 1): ISO from ClinVar PMID:25741868
- Nos1 (nitric oxide synthase 1): ISO PMID:12200626
- Optn (optineurin): ISO from ClinVar PMID:28089114
- Pnpla6 (patatin like domain 6, lysophospholipase): ISO from CTD PMID:18313024
- Prdx3 (peroxiredoxin 3): ISO from CTD PMID:16702190
- Rhot1 (ras homolog family member T1): ISS from MouseDO
- Slc52a3 (solute carrier family 52 member 3): ISO from ClinVar PMID:25741868
- Sod1 (superoxide dismutase 1): ISO PMID:11717358; ISO from ClinVar PMID:15258228; ISO from CTD PMID:16702190
- Tardbp (TAR DNA binding protein): ISO PMID:18288693; ISO from ClinVar PMID:18372902
- Tbk1 (TANK-binding kinase 1): ISO from ClinVar PMID:21447600
- Vim (vimentin): ISO from CTD PMID:16831193

Disease: motor neuron disease
A neurodegenerative disease that is located in the motor neurons.
Identifier: DOID:231
Synonyms: familial motor neuron disease; Lower Motor Neuron Disease; motor neuron diseases; Motor System Disease; Motor System Diseases; secondary motor neuron disease
Parent terms: is a neurodegenerative disease; is a neuromuscular disease
Child terms with annotated genes: spinal muscular atrophy (82); progressive muscular atrophy (2); progressive bulbar palsy (10); MOTOR NEURON ATROPHY (245); Primary Lateral Sclerosis Juvenile (1)
